Disease: pterygium
Species: Homo sapiens
Database: Alliance of Genome Resources disease annotations
Description: A corneal disease that is characterized by a triangular tissue growth located in cornea of the eye that is the result of collagen degeneration and fibrovascular proliferation.
Identifier: DOID:0002116
Synonyms: pterygiums; surfer's eye
Parent terms: is a corneal disease
Evidence codes: IAGP association of genotype and phenotype; IDA direct assay; IEA electronic annotation; IEP expression pattern

Associated genes (14):
- BCL2L2 (BCL2 like 2): marker via orthology, IEA based on Bcl2l2 (Rno)
- CAT (catalase): marker, IEP PMID:18987486
- ELN (elastin): marker, IEP PMID:11021831
- FGF2 (fibroblast growth factor 2): marker, IEP PMID:20198298
- GSTM1 (glutathione S-transferase mu 1): implicated, IAGP PMID:15273656
- KDR (kinase insert domain receptor): marker, IEP PMID:15885787; IEP PMID:23376569
- MIR122 (microRNA 122): marker via orthology, IEA based on Mir122 (Rno)
- MMP2 (matrix metallopeptidase 2): implicated, IDA PMID:19420332
- MMP9 (matrix metallopeptidase 9): marker, IEP PMID:19420332
- OGG1 (8-oxoguanine DNA glycosylase): implicated, IAGP PMID:14716324
- PECAM1 (platelet and endothelial cell adhesion molecule 1): marker, IEP PMID:21892527
- TP53 (tumor protein p53): marker, IEP PMID:19065760
- VEGFA (vascular endothelial growth factor A): marker, IEP PMID:15885787
- VEGFC (vascular endothelial growth factor C): marker, IEP PMID:22801834
